GO term: protein localization to cytoplasmic microtubule plus-end
Species: Canis lupus familiaris
Database: Gene Ontology annotations
Description: A process in which a protein is transported to, or maintained in, a location at a cytoplasmic microtubule plus-end.
Identifier: GO:1904518
Synonyms: protein localisation in cytoplasmic microtubule plus-end; protein localisation to cytoplasmic microtubule plus-end; protein localization in cytoplasmic microtubule plus-end
Parent terms: is a protein localization to microtubule plus-end; is a protein localization to cytoplasmic microtubule
Aspect: biological process
Evidence codes: IEA electronic annotation

Genes annotated directly (1):
- ABL1 (ABL proto-oncogene 1, non-receptor tyrosine kinase): involved in, IEA
